Organism: Homo sapiens
Source: Enrichr library Rare Diseases GeneRIF ARCHS4 Predictions
Set type: genes associated with a disease
Resource: https://www.ncbi.nlm.nih.gov/gene/about-generif

Genes (200):
A2ML1, ABCA12, ABCC6P1, ACTN4, AFDN, AGRN, ALDH3B2, ALDH4A1, ALOX12B, ALOXE3, ANXA8L1, ARHGAP35, ARHGAP39, ARHGEF12, ARHGEF16, ARHGEF37, ARHGEF4, ATN1, BAIAP2, BAIAP2L1, BCAM, BCAR1, BICDL2, BOK, CALML5,
CAMSAP3, CASP14, CCDC85C, CDC42BPB, CDC42BPG, CDH1, CDH3, CDSN, CELSR1, CEP170B, CERS3, CLCA2, CLDN4, CLIP1, CLUH, CMTM4, CNOT12, COBL, COL27A1, COL9A3, CRYBG2, CTC-518B2.8, CTNNA1, CTNND1, CWH43,
DAB2IP, DAG1, DCDC2, DDR1, DEFB4A, DMKN, DOCK6, DSC1, DSC2, DSC3, DSG3, DSP, DUOX1, DUOXA1, EIF4G1, EMP2, EPHA2, EPHB4, EPN1, EPN2, EPN3, EPS8L1, EPS8L2, ERBB3, ESRP2,
EVPL, FGFR3, FLNB, FMNL2, FOXP4, GIPC1, GJB3, GJB5, GPT2, GRHL1, GRHL2, GRHL3, HDLBP, HIP1R, HR, IFFO2, IL36G, IL36RN, IQANK1, IRF6, IVL, JAG2, JUP, KIAA1671, KIF1C,
KLK10, KLK7, KPRP, KRT14, KRT16, KRT6A, KRT6B, KRT6C, KRTDAP, LAD1, LAMA5, LCE2C, LDLR, LRRC8E, LSR, LY6G6C, LYPD3, MAPKBP1, MTSS2, MYH14, MYRF, NCCRP1, NCKAP1, NECTIN1, NFE2L1,
NHSL3, OBSL1, OPA3, PARD6G, PERP, PGLYRP3, PGLYRP4, PKP1, PKP3, PLA2G4E, PLCD3, PLEKHG5, PLXNA1, PLXNB1, PLXNB2, PPL, PPP1R13B, PPP1R13L, PROM2, PRSS22, PTPN3, PTPRF, PTPRK, RAB25, RAI1,
RRBP1, RTKN, S100A7, S100A7A, SACK1B, SACK1G, SACK1H, SAMD4B, SBSN, SCAMP4, SCNN1A, SCRIB, SDC1, SEMA3F, SERPINB12, SERPINB13, SFN, SH3GLB2, SHB, SLC12A4, SLC22A23, SLC35E1, SNX33, SPRR1A, SPRR1B,
SPRR2A, SPRR2B, SPRR2E, SPRR2G, SPTBN1, SREBF1, SULT2B1, TACSTD2, TBC1D9B, TEX2, TGM1, TJP1, TMEM132A, TMEM184A, TMEM245, TMEM63B, TP63, TRIM29, VWA1, WDR90, WFDC5, WWC1, ZC3H7B, ZNF664, ZNF750

Gene set: Nonsyndromic hereditary sensorineural hearing loss
